Organism: Macaca mulatta
Source: Gene Ontology annotations
Aspect: biological process
Evidence codes: IEA electronic annotation

Genes annotated directly: involved in, IEA (4):
- COPS7A
- COPS8
- WNT3A (Wnt family member 3A)
- COPS7B

GO term: COP9 signalosome assembly
The aggregation, arrangement and bonding together of a set of components to form a COP9 signalosome.
Identifier: GO:0010387
Parent terms: is a protein-containing complex assembly
